Organism: Homo sapiens
Source: Enrichr library Rummagene signatures
Set type: gene sets mined from supplementary tables of open-access papers
Resource: https://rummagene.com/

Labelled up (26):
- MTUS1 (microtubule associated scaffold protein 1)
- MUC15 (mucin 15, cell surface associated)
- MYH13 (myosin heavy chain 13)
- MYH4 (myosin heavy chain 4)
- MYH8 (myosin heavy chain 8)
- NDRG1 (N-myc downstream regulated 1)
- NEK3 (NIMA related kinase 3)
- NOTCH4 (notch receptor 4)
- NR4A2 (nuclear receptor subfamily 4 group A member 2)
- NUDT18 (nudix hydrolase 18)
- OPN4 (opsin 4)
- OR9Q1 (olfactory receptor family 9 subfamily Q member 1)
- P4HA3 (prolyl 4-hydroxylase subunit alpha 3)
- PABPC4L (poly(A) binding protein cytoplasmic 4 like)
- PDE3A (phosphodiesterase 3A)
- PEBP1 (phosphatidylethanolamine binding protein 1)
- PEX11G (peroxisomal biogenesis factor 11 gamma)
- PFKFB3 (6-phosphofructo-2-kinase/fructose-2,6-biphosphatase 3)
- PGK1 (phosphoglycerate kinase 1)
- PHEX (phosphate regulating endopeptidase X-linked)
- PLEKHB1 (pleckstrin homology domain containing B1)
- PODXL (podocalyxin like)
- PPFIA4 (PPFI scaffold protein A4)
- PPFIBP2 (PPFIB scaffold protein 2)
- PRADC1 (protease associated domain containing 1)
- PRKN (parkin RBR E3 ubiquitin protein ligase)

Set: PMC7229173-41467 2020 16199 MOESM4 ESM.xlsx-UP-Unnamed 4
Study: PMC7229173
